Organism: Homo sapiens
Source: ChEA3 tissue library, upper GI
Content: genes co-expressed with the factor in samples of this tissue

Co-expressed genes (300):
STPG2, QPCT, NLRC4, EIF5AP2, RPL35AP3, RPL12P19, RP5-836E8.1, ADAM5, ZNF148, RP11-395C3.1, CEACAM4, CLEC10A, C16orf82, RPL7P53, ZNF90P1, RP11-436H11.1, RP11-122G18.9, RP11-129H15.4, MAPK6P2, AC016909.2, VN2R3P, HNRNPA1P41, NPM1P51, FCF1P6, PIP4P2,
GOT1L1, OR7E106P, SETP11, SEL1L2, AC005722.4, NCF1C, SUB1P1, RP5-1065J22.2, RP11-2G17.1, RP11-80I15.1, DSCAML1, CPN1, HSPD1P10, CCL3L3, LPXN, RPS15AP3, FFAR3, LY86, PSD, BANF2, SYCP2L, AC017081.2, VTN, ARHGEF6, RPL27AP8,
AL365181.1, RPL7AP26, BTF3P8, NOS2P3, PHF6, RP11-555K12.2, CICP27, ZNHIT3, SLC35B4, PTCH1, EEF1DP7, RP11-809N15.3, COL11A2, LLNLF-173C4.2, KLHL24, RP11-498M14.1, RP11-163O19.16, PMCHL2, SRPK3, NSRP1P1, DND1P1, SCPEP1, AC145141.1, ZNF84, SLC2A3,
AGPAT3, SIGLEC12, STYX, CCL3, RP11-477G18.1, GLULP5, UQCRFS1P2, KRT18P61, CCL3L1, RP11-512G4.1, RP11-490G8.1, DDX43P2, RP11-131J4.12, RSPH3, PCMTD1P7, SERPINB9, OXSM, TRH, PSG11, CRTAM, RPSAP66, ZNF446, SEMA6D, AC010240.2, ZNF605,
TMEM131, PTCHD3P2, SP9, FOXB1, HLA-DPB1, ZNF576, RP11-296E7.1, PDLIM4, PLSCR2, SNX17, AP003068.18, PAN2, IL18RAP, RDH13, BSND, P2RY8, OR52A1, HNRNPCP8, CCDC154, KBTBD8, PPAT, DOK6, ZNF501, PROC, GOLGA6L22,
AK5, PYHIN1, FYTTD1, IAPP, FOXL2, ZNF717, C10orf71, EVI2A, RP11-486G15.1, KHDRBS2, CDK5RAP3, RP11-730B22.1, ZNF282, RP11-1099M24.8, ETNPPL, GBE1, NSMCE2, F2, IGHVII-20-3, DSTNP2, PABPC1L, RP11-613M10.9, TRIM61, GPANK1, RP11-232L2.1,
RP11-368M16.3, MLXIPL, SRI, KCNH2, PDCL3, CNTNAP3, FZD10, LILRB3, COL13A1, SYNRG, HNRNPA1P42, ANKRD34B, CYTIP, MRPL47, PRTG, FANCD2OS, ASMT, KLHL32, NEK1, PPID, AP000436.4, SPIDR, PHF20, RP11-112N19.2, PKIB,
KHDC4, PDSS2, RSPO4, CD300LF, MMRN1, PNMA5, NME4, HLA-DQB1, TMEM213, NOAZFP, CDK6, NOX5, PGRMC1, AHSA2P, ADGRV1, RP1-76C18.1, RP11-452D2.2, KLRG1, ABCG5, WNT5A, TERF1P4, ZDHHC7, H2BC19P, ZNF701, FDXACB1,
PPT2, SEC14L6, GYG2P1, SUCLG2P4, CYP4F8, RPSAP28, ZNF789, RIPPLY2, TUSC1, SLC6A19, RP11-75A9.3, STX19, TPT1, ZNF692, IZUMO1, GPR108, ATP2B1, FAM117A, ZC3H12D, FAM110D, MARCHF11, NLRP1, GNAI1, FKBP9, ENPP4,
PAK1, RP11-548K12.6, SPTSSA, MORF4L1, CEACAM8, SLC24A3, RP11-427P5.2, DYNLT5, FCHSD1, CBLN4, ZNF764, GIPR, HNRNPA1P23, FOXB2, GBA3, MTND5P27, CTC-360G5.8, ZNF711, CCDC9, CFC1, KLF2P4, ARRDC3, RPP21, RRP36, FGR,
SLC7A10, GOLGA8A, IGFBP5, RP11-249L21.4, CCL4, CTD-2651B20.5, CCNL2, CASP1, ELAPOR2, MON1A, SRRM3, CTD-2207O23.10, IL1RAP, TMEM50A, SRPK2P1, ZNF257, HNRNPH1P1, KRTAP5-11, IGFBP2, PTH, TGIF1, SGK3, PCDHA1, FGF14, RP1-232L22__B.1,
PCSK1, RP11-123C21.2, RP11-215A21.2, OTUD1, NDRG1, TACR3, FKRP, SOWAHD, RP11-386I23.1, TBC1D3D, CIB2, BATF3, RP11-56H7.2, PABPC1P8, CTD-2509G16.1, SLC2A14, PROX1, TMPRSS11F, MMUT, TLR8, CCL3P1, RP11-611L7.2, BMS1P12, PARP6, SLC35D4

Transcription factor: ZNF266 (zinc finger protein 266)
